Disease: brachycephaly, trichomegaly, and developmental delay
Species: Saccharomyces cerevisiae S288C
Database: Alliance of Genome Resources disease annotations
Description: A syndrome characterized by brachycephaly, trichomegaly, and developmental delay, without anemia, that has material basis in heterozygous mutation in the RPS23 gene on chromosome 5q14.
Identifier: DOID:0070415
Synonyms: BTDD; Macinnes syndrome; MCINS
Parent terms: is a autosomal dominant disease; is a intellectual disability; is a syndrome; is a craniosynostosis; is a hair disease; is a Facies; is a Developmental Disabilities
Evidence codes: IEA electronic annotation

Associated genes (2):
- RPS23A (40S ribosomal protein uS12 RPS23A): implicated via orthology, IEA based on RPS23 (Hsa), RpS23 (Dme)
- RPS23B (40S ribosomal protein uS12 RPS23B): implicated via orthology, IEA based on RPS23 (Hsa), RpS23 (Dme)
